Organism: Mus musculus
Source: miEAA, GO Annotations indirect mature

microRNAs (544):
mmu-let-7a-5p, mmu-let-7b-5p, mmu-let-7c-5p, mmu-let-7d-5p, mmu-let-7e-5p, mmu-let-7f-5p, mmu-let-7g-5p, mmu-let-7i-5p, mmu-miR-101a-3p, mmu-miR-101b-3p, mmu-miR-105, mmu-miR-106a-5p, mmu-miR-106b-5p, mmu-miR-107-3p, mmu-miR-10a-3p, mmu-miR-10a-5p, mmu-miR-10b-5p, mmu-miR-1187, mmu-miR-1188-5p, mmu-miR-1190, mmu-miR-1191a, mmu-miR-1192, mmu-miR-1194, mmu-miR-1195, mmu-miR-1198-5p,
mmu-miR-1199-5p, mmu-miR-122-5p, mmu-miR-124-3p, mmu-miR-124-5p, mmu-miR-1249-3p, mmu-miR-1251-5p, mmu-miR-1258-5p, mmu-miR-125a-3p, mmu-miR-125a-5p, mmu-miR-125b-1-3p, mmu-miR-125b-2-3p, mmu-miR-125b-5p, mmu-miR-1264-3p, mmu-miR-126a-3p, mmu-miR-126a-5p, mmu-miR-128-3p, mmu-miR-129-1-3p, mmu-miR-129-2-3p, mmu-miR-129-5p, mmu-miR-130a-3p, mmu-miR-130b-3p, mmu-miR-132-3p, mmu-miR-133a-3p, mmu-miR-133a-5p, mmu-miR-133b-3p,
mmu-miR-134-5p, mmu-miR-135a-2-3p, mmu-miR-135a-5p, mmu-miR-136-5p, mmu-miR-137-3p, mmu-miR-138-5p, mmu-miR-139-5p, mmu-miR-140-3p, mmu-miR-140-5p, mmu-miR-141-3p, mmu-miR-142a-3p, mmu-miR-142a-5p, mmu-miR-143-3p, mmu-miR-143-5p, mmu-miR-144-3p, mmu-miR-145a-5p, mmu-miR-146a-5p, mmu-miR-146b-5p, mmu-miR-148a-3p, mmu-miR-148b-3p, mmu-miR-149-5p, mmu-miR-150-5p, mmu-miR-151-5p, mmu-miR-152-3p, mmu-miR-153-3p,
mmu-miR-155-3p, mmu-miR-155-5p, mmu-miR-15a-5p, mmu-miR-15b-5p, mmu-miR-16-5p, mmu-miR-17-3p, mmu-miR-17-5p, mmu-miR-181a-5p, mmu-miR-181b-5p, mmu-miR-181c-3p, mmu-miR-181c-5p, mmu-miR-181d-5p, mmu-miR-182-5p, mmu-miR-183-5p, mmu-miR-1839-5p, mmu-miR-1843a-3p, mmu-miR-1843b-5p, mmu-miR-185-5p, mmu-miR-186-5p, mmu-miR-188-3p, mmu-miR-1892, mmu-miR-1894-5p, mmu-miR-1896, mmu-miR-1897-3p, mmu-miR-1897-5p,
mmu-miR-18a-5p, mmu-miR-18b-5p, mmu-miR-1901, mmu-miR-1903, mmu-miR-1907, mmu-miR-190a-5p, mmu-miR-191-5p, mmu-miR-1912-3p, mmu-miR-192-5p, mmu-miR-1928, mmu-miR-1929-5p, mmu-miR-1933-3p, mmu-miR-1936, mmu-miR-1941-3p, mmu-miR-1941-5p, mmu-miR-1942, mmu-miR-1943-5p, mmu-miR-1946a, mmu-miR-1948-3p, mmu-miR-1950, mmu-miR-1953, mmu-miR-1954, mmu-miR-1955-3p, mmu-miR-1955-5p, mmu-miR-1958,
mmu-miR-195a-5p, mmu-miR-1960, mmu-miR-1961, mmu-miR-1962, mmu-miR-1964-5p, mmu-miR-1967, mmu-miR-1968-5p, mmu-miR-1969, mmu-miR-196a-5p, mmu-miR-1970, mmu-miR-1971, mmu-miR-1981-5p, mmu-miR-1983, mmu-miR-199a-3p, mmu-miR-199a-5p, mmu-miR-19b-3p, mmu-miR-1a-3p, mmu-miR-1b-5p, mmu-miR-200a-3p, mmu-miR-200b-3p, mmu-miR-200c-3p, mmu-miR-201-5p, mmu-miR-202-3p, mmu-miR-202-5p, mmu-miR-203-3p,
mmu-miR-204-5p, mmu-miR-205-5p, mmu-miR-206-3p, mmu-miR-207, mmu-miR-208a-3p, mmu-miR-208a-5p, mmu-miR-208b-3p, mmu-miR-20a-5p, mmu-miR-20b-5p, mmu-miR-210-3p, mmu-miR-211-5p, mmu-miR-212-3p, mmu-miR-214-3p, mmu-miR-215-5p, mmu-miR-216a-5p, mmu-miR-216b-5p, mmu-miR-218-5p, mmu-miR-2183, mmu-miR-219a-5p, mmu-miR-21a-5p, mmu-miR-22-3p, mmu-miR-221-3p, mmu-miR-222-3p, mmu-miR-223-3p, mmu-miR-224-5p,
mmu-miR-23a-3p, mmu-miR-23b-3p, mmu-miR-23b-5p, mmu-miR-24-1-5p, mmu-miR-24-2-5p, mmu-miR-24-3p, mmu-miR-26a-5p, mmu-miR-26b-5p, mmu-miR-27a-3p, mmu-miR-27a-5p, mmu-miR-27b-3p, mmu-miR-2861, mmu-miR-290a-5p, mmu-miR-291a-3p, mmu-miR-291a-5p, mmu-miR-291b-3p, mmu-miR-291b-5p, mmu-miR-292a-5p, mmu-miR-294-3p, mmu-miR-294-5p, mmu-miR-295-3p, mmu-miR-295-5p, mmu-miR-296-5p, mmu-miR-297a-5p, mmu-miR-297b-3p,
mmu-miR-297b-5p, mmu-miR-297c-5p, mmu-miR-298-5p, mmu-miR-29a-3p, mmu-miR-29b-1-5p, mmu-miR-29b-3p, mmu-miR-29c-3p, mmu-miR-300-3p, mmu-miR-301a-3p, mmu-miR-301b-3p, mmu-miR-302a-3p, mmu-miR-302b-3p, mmu-miR-302d-3p, mmu-miR-3057-3p, mmu-miR-3059-5p, mmu-miR-3060-3p, mmu-miR-3061-3p, mmu-miR-3061-5p, mmu-miR-3062-5p, mmu-miR-3064-5p, mmu-miR-3065-5p, mmu-miR-3067-5p, mmu-miR-3069-3p, mmu-miR-3074-5p, mmu-miR-3076-5p,
mmu-miR-3078-5p, mmu-miR-3081-3p, mmu-miR-3082-3p, mmu-miR-3082-5p, mmu-miR-3084-3p, mmu-miR-3085-3p, mmu-miR-3086-3p, mmu-miR-3086-5p, mmu-miR-3087-3p, mmu-miR-3089-5p, mmu-miR-3090-3p, mmu-miR-3091-5p, mmu-miR-3092-3p, mmu-miR-3093-3p, mmu-miR-3093-5p, mmu-miR-3095-3p, mmu-miR-3095-5p, mmu-miR-3097-3p, mmu-miR-3097-5p, mmu-miR-3098-3p, mmu-miR-3098-5p, mmu-miR-30a-5p, mmu-miR-30b-5p, mmu-miR-30c-5p, mmu-miR-30d-5p,
mmu-miR-30e-5p, mmu-miR-31-5p, mmu-miR-3100-3p, mmu-miR-3100-5p, mmu-miR-3101-5p, mmu-miR-3102-3p, mmu-miR-3102-5p, mmu-miR-3103-3p, mmu-miR-3106-5p, mmu-miR-3108-5p, mmu-miR-3109-3p, mmu-miR-3110-5p, mmu-miR-3113-5p, mmu-miR-320-3p, mmu-miR-322-5p, mmu-miR-323-3p, mmu-miR-323-5p, mmu-miR-324-3p, mmu-miR-324-5p, mmu-miR-325-3p, mmu-miR-326-3p, mmu-miR-327, mmu-miR-329-3p, mmu-miR-33-5p, mmu-miR-330-5p,
mmu-miR-335-3p, mmu-miR-335-5p, mmu-miR-337-3p, mmu-miR-338-3p, mmu-miR-338-5p, mmu-miR-339-5p, mmu-miR-340-5p, mmu-miR-342-3p, mmu-miR-343, mmu-miR-344b-3p, mmu-miR-344d-3p, mmu-miR-344e-3p, mmu-miR-344f-3p, mmu-miR-344f-5p, mmu-miR-344g-3p, mmu-miR-346-5p, mmu-miR-3470a, mmu-miR-3470b, mmu-miR-3471, mmu-miR-3472, mmu-miR-3473a, mmu-miR-3473c, mmu-miR-3473d, mmu-miR-3474, mmu-miR-3475-3p,
mmu-miR-34a-3p, mmu-miR-34a-5p, mmu-miR-34b-3p, mmu-miR-34b-5p, mmu-miR-34c-5p, mmu-miR-350-3p, mmu-miR-351-5p, mmu-miR-3572-3p, mmu-miR-3618-3p, mmu-miR-362-3p, mmu-miR-362-5p, mmu-miR-363-3p, mmu-miR-363-5p, mmu-miR-365-3p, mmu-miR-369-3p, mmu-miR-374b-5p, mmu-miR-374c-5p, mmu-miR-375-3p, mmu-miR-376b-3p, mmu-miR-376c-3p, mmu-miR-377-3p, mmu-miR-378a-3p, mmu-miR-380-3p, mmu-miR-381-3p, mmu-miR-384-3p,
mmu-miR-384-5p, mmu-miR-3961, mmu-miR-3963, mmu-miR-3964, mmu-miR-3965, mmu-miR-3967, mmu-miR-3968, mmu-miR-3970, mmu-miR-3971, mmu-miR-409-3p, mmu-miR-410-3p, mmu-miR-412-3p, mmu-miR-421-3p, mmu-miR-425-5p, mmu-miR-429-3p, mmu-miR-431-5p, mmu-miR-434-3p, mmu-miR-448-3p, mmu-miR-448-5p, mmu-miR-449a-5p, mmu-miR-449b, mmu-miR-449c-5p, mmu-miR-450b-3p, mmu-miR-450b-5p, mmu-miR-451a,
mmu-miR-452-3p, mmu-miR-452-5p, mmu-miR-455-3p, mmu-miR-465a-3p, mmu-miR-465a-5p, mmu-miR-465b-3p, mmu-miR-465b-5p, mmu-miR-465c-3p, mmu-miR-465c-5p, mmu-miR-466a-3p, mmu-miR-466a-5p, mmu-miR-466b-3p, mmu-miR-466c-3p, mmu-miR-466d-3p, mmu-miR-466d-5p, mmu-miR-466e-3p, mmu-miR-466e-5p, mmu-miR-466f, mmu-miR-466f-3p, mmu-miR-466g, mmu-miR-466h-3p, mmu-miR-466h-5p, mmu-miR-466i-3p, mmu-miR-466i-5p, mmu-miR-466j,
mmu-miR-466k, mmu-miR-466l-3p, mmu-miR-466l-5p, mmu-miR-466m-3p, mmu-miR-466m-5p, mmu-miR-466n-3p, mmu-miR-466n-5p, mmu-miR-466o-3p, mmu-miR-466p-3p, mmu-miR-466p-5p, mmu-miR-466q, mmu-miR-467f, mmu-miR-467g, mmu-miR-470-5p, mmu-miR-471-3p, mmu-miR-471-5p, mmu-miR-485-5p, mmu-miR-486a-5p, mmu-miR-488-3p, mmu-miR-490-3p, mmu-miR-491-5p, mmu-miR-493-3p, mmu-miR-494-3p, mmu-miR-495-3p, mmu-miR-497a-5p,
mmu-miR-497b, mmu-miR-499-5p, mmu-miR-501-5p, mmu-miR-503-5p, mmu-miR-504-5p, mmu-miR-5046, mmu-miR-5098, mmu-miR-5101, mmu-miR-5106, mmu-miR-5107-5p, mmu-miR-511-3p, mmu-miR-511-5p, mmu-miR-5110, mmu-miR-5113, mmu-miR-5114, mmu-miR-5119, mmu-miR-5120, mmu-miR-5121, mmu-miR-5125, mmu-miR-5126, mmu-miR-5127, mmu-miR-5129-5p, mmu-miR-5132-5p, mmu-miR-5133, mmu-miR-5135,
mmu-miR-532-5p, mmu-miR-539-3p, mmu-miR-539-5p, mmu-miR-540-3p, mmu-miR-541-5p, mmu-miR-542-3p, mmu-miR-543-3p, mmu-miR-544-3p, mmu-miR-546, mmu-miR-547-3p, mmu-miR-5626-3p, mmu-miR-568, mmu-miR-574-5p, mmu-miR-582-3p, mmu-miR-582-5p, mmu-miR-590-3p, mmu-miR-590-5p, mmu-miR-592-5p, mmu-miR-598-3p, mmu-miR-599, mmu-miR-615-3p, mmu-miR-615-5p, mmu-miR-653-5p, mmu-miR-654-5p, mmu-miR-665-3p,
mmu-miR-666-5p, mmu-miR-669a-5p, mmu-miR-669b-5p, mmu-miR-669c-3p, mmu-miR-669c-5p, mmu-miR-669d-5p, mmu-miR-669e-5p, mmu-miR-669f-3p, mmu-miR-669f-5p, mmu-miR-669g, mmu-miR-669h-5p, mmu-miR-669i, mmu-miR-669j, mmu-miR-669l-5p, mmu-miR-669m-3p, mmu-miR-669m-5p, mmu-miR-669n, mmu-miR-669o-5p, mmu-miR-669p-5p, mmu-miR-670-5p, mmu-miR-671-3p, mmu-miR-672-3p, mmu-miR-672-5p, mmu-miR-673-5p, mmu-miR-674-5p,
mmu-miR-677-5p, mmu-miR-681, mmu-miR-683, mmu-miR-684, mmu-miR-686, mmu-miR-687, mmu-miR-690, mmu-miR-6901-3p, mmu-miR-691, mmu-miR-692, mmu-miR-6927-3p, mmu-miR-693-3p, mmu-miR-694, mmu-miR-6940-3p, mmu-miR-6945-3p, mmu-miR-6951-5p, mmu-miR-696, mmu-miR-6998-3p, mmu-miR-7013-3p, mmu-miR-7018-5p, mmu-miR-7025-5p, mmu-miR-7026-5p, mmu-miR-703, mmu-miR-7035-3p, mmu-miR-7042-3p,
mmu-miR-705, mmu-miR-706, mmu-miR-709, mmu-miR-712-5p, mmu-miR-717, mmu-miR-721, mmu-miR-7217-5p, mmu-miR-7220-5p, mmu-miR-7233-3p, mmu-miR-741-3p, mmu-miR-742-3p, mmu-miR-743a-3p, mmu-miR-743b-3p, mmu-miR-743b-5p, mmu-miR-7578, mmu-miR-758-3p, mmu-miR-759, mmu-miR-760-3p, mmu-miR-760-5p, mmu-miR-761, mmu-miR-764-3p, mmu-miR-7648-5p, mmu-miR-7685-5p, mmu-miR-7a-5p, mmu-miR-7b-5p,
mmu-miR-802-5p, mmu-miR-804, mmu-miR-871-5p, mmu-miR-875-3p, mmu-miR-875-5p, mmu-miR-876-5p, mmu-miR-877-5p, mmu-miR-879-5p, mmu-miR-881-3p, mmu-miR-882, mmu-miR-883a-3p, mmu-miR-883a-5p, mmu-miR-883b-3p, mmu-miR-883b-5p, mmu-miR-9-5p, mmu-miR-92a-3p, mmu-miR-93-5p, mmu-miR-96-5p, mmu-miR-98-5p

microRNA set: DNA-binding transcription factor activity, RNA polymerase II-specific (GO:0000981)
